PRXL2B (Homo sapiens): relations recorded in curated interaction databases

PRXL2B interacts with BCAR1 (BioGRID) [PMID 33001583]; BCAT1 (IntAct/BioGRID) [PMID 28514442, 33961781]; CMTR2 (BioGRID) [PMID 35831314]; COPS3 (IntAct/BioGRID) [PMID 32296183]; ECT2 (BioGRID) [PMID 31586073]; HRAS (IntAct/BioGRID) [PMID 26186194, 28514442]; NARS1 (IntAct/BioGRID) [PMID 26186194, 28514442, 33961781]; NUCB1 (IntAct/BioGRID) [PMID 26186194, 28514442, 33961781]; PDPK1 (IntAct/BioGRID) [PMID 21900206]; PROCR (BioGRID) [PMID 26186194]; TCP11L1 (IntAct/BioGRID) [PMID 32296183]; TNFSF11 (IntAct/BioGRID) [PMID 21900206]; WNT4 (BioGRID) [PMID 33961781].